L-leucine catabolic process
Sus scrofa, Gene Ontology annotations

The chemical reactions and pathways resulting in the breakdown of L-leucine.

Identifier: GO:0006552
Synonyms: L-leucine breakdown; L-leucine catabolism; L-leucine degradation
Parent terms: is a L-leucine metabolic process; is a branched-chain amino acid catabolic process; is a proteinogenic amino acid catabolic process
Aspect: biological process
Evidence codes: IBA biological aspect of ancestor; IEA electronic annotation

Genes annotated directly (7):
- AUH (AU RNA binding methylglutaconyl-CoA hydratase): involved in, IEA
- BCKDHB (branched chain keto acid dehydrogenase E1 subunit beta): involved in, IEA
- DBT (dihydrolipoamide branched chain transacylase E2): involved in, IEA
- HMGCL (3-hydroxy-3-methylglutaryl-CoA lyase): involved in, IBA
- HMGCLL1 (3-hydroxy-3-methylglutaryl-CoA lyase like 1): involved in, IBA
- IVD (isovaleryl-CoA dehydrogenase): involved in, IBA; IEA
- MCCC2 (methylcrotonyl-CoA carboxylase subunit 2): involved in, IBA; IEA
